PMC3102668-pone.0019774.s020.xls-LR9 Vs LR8-down Regulation-Human Gene
Homo sapiens, Enrichr library Rummagene signatures

Study: PMC3102668
Set type: gene sets mined from supplementary tables of open-access papers
Resource: https://rummagene.com/

Labelled down (69):
- ACAD8 (acyl-CoA dehydrogenase family member 8)
- AIFM1 (apoptosis inducing factor mitochondria associated 1)
- AKIRIN2 (akirin 2)
- ASNS (asparagine synthetase (glutamine-hydrolyzing))
- AURKAIP1 (aurora kinase A interacting protein 1)
- BIN1 (bridging integrator 1)
- BLZF1 (basic leucine zipper nuclear factor 1)
- CCNI (cyclin I)
- CDIP1 (cell death inducing p53 target 1)
- CHST10 (carbohydrate sulfotransferase 10)
- CMPK1 (cytidine/uridine monophosphate kinase 1)
- CNOT11 (CCR4-NOT transcription complex subunit 11)
- CUL4A (cullin 4A)
- CXCL12 (C-X-C motif chemokine ligand 12)
- DAG1 (dystroglycan 1)
- EIF4G2 (eukaryotic translation initiation factor 4 gamma 2)
- ERGIC1 (endoplasmic reticulum-golgi intermediate compartment 1)
- FOXK2 (forkhead box K2)
- GET3 (guided entry of tail-anchored proteins factor 3, ATPase)
- GNB2 (G protein subunit beta 2)
- GPD1 (glycerol-3-phosphate dehydrogenase 1)
- GPD1L (glycerol-3-phosphate dehydrogenase 1 like)
- GTF2I (general transcription factor IIi)
- HACD1 (3-hydroxyacyl-CoA dehydratase 1)
- HNRNPDL (heterogeneous nuclear ribonucleoprotein D like)
- HSF1 (heat shock transcription factor 1)
- HSPA4 (heat shock protein family A (Hsp70) member 4)
- HSPB1 (heat shock protein family B (small) member 1)
- ISCU (iron-sulfur cluster assembly enzyme)
- KLHDC3 (kelch domain containing 3)
- LDHA (lactate dehydrogenase A)
- LUC7L3 (LUC7 like 3 pre-mRNA splicing factor)
- METAP1D (methionyl aminopeptidase type 1D, mitochondrial)
- MLX (MAX dimerization protein MLX)
- MTHFD2 (methylenetetrahydrofolate dehydrogenase (NADP+ dependent) 2, methenyltetrahydrofolate cyclohydrolase)
- NAP1L1 (nucleosome assembly protein 1 like 1)
- NDUFA5 (NADH:ubiquinone oxidoreductase subunit A5)
- NDUFS1 (NADH:ubiquinone oxidoreductase core subunit S1)
- NDUFV1 (NADH:ubiquinone oxidoreductase core subunit V1)
- NIPBL (NIPBL cohesin loading factor)
- NNT (nicotinamide nucleotide transhydrogenase)
- NUDC (nuclear distribution C, dynein complex regulator)
- PA2G4 (proliferation-associated 2G4)
- PACSIN3 (protein kinase C and casein kinase substrate in neurons 3)
- PDCD2 (programmed cell death 2)
- PICALM (phosphatidylinositol binding clathrin assembly protein)
- PPP1R3B (protein phosphatase 1 regulatory subunit 3B)
- PRPF8 (pre-mRNA processing factor 8)
- PSMA2 (proteasome 20S subunit alpha 2)
- PSMD11 (proteasome 26S subunit, non-ATPase 11)
- RNPS1 (RNA binding protein with serine rich domain 1)
- RSRC1 (arginine and serine rich coiled-coil 1)
- RUFY1 (RUN and FYVE domain containing 1)
- SEC62 (SEC62 preprotein translocation factor)
- SERPING1 (serpin family G member 1)
- SGCD (sarcoglycan delta)
- SH3KBP1 (SH3 domain containing kinase binding protein 1)
- SNX3 (sorting nexin 3)
- SRSF2 (serine and arginine rich splicing factor 2)
- STRADB (STE20 related adaptor beta)
- STRAP (serine/threonine kinase receptor associated protein)
- STX12 (syntaxin 12)
- TBCB (tubulin folding cofactor B)
- TCEAL8 (transcription elongation factor A like 8)
- TERF2IP (TERF2 interacting protein)
- TGIF1 (TGFB induced factor homeobox 1)
- TMED2 (transmembrane p24 trafficking protein 2)
- UBE2E2 (ubiquitin conjugating enzyme E2 E2)
- UBXN4 (UBX domain protein 4)
